Organism: Mus musculus
Source: miEAA, miRWalk GO mature

microRNAs (6):
mmu-miR-324-3p mmu-miR-15a-5p mmu-miR-124-3p mmu-miR-24-3p mmu-let-7b-5p mmu-let-7d-5p

microRNA set: GO0007195 adenylate cyclase inhibiting dopamine receptor signaling pathway
